FOXC1 (forkhead box C1)
Homo sapiens, ChEA3 tissue library, breast

Content: genes co-expressed with the factor in samples of this tissue

Co-expressed genes (300):
FZD9, MLXIP, MEX3A, SMO, SOX4, RCOR2, NEFH, ID4, FAM171A1, POU2AF3, TCF7L1, TTYH3, BRD4, RP11-43P8.2, CDC42EP1, FBRSL1, WNK2, RTN4RL2, GPR161, MFHAS1, ALKAL1, NFIB, MEX3D, EPHB3, DUSP9,
ELOBP4, HAPLN3, RP4-800M22.2, NHSL1, RP11-712B9.6, ETV6, RP11-73B2.3, ADGRL2, RAVER2, DAPK1, EN1, COX6B1P3, SOX9, FOXP4, RRP1B, MELTF, NECAP1P2, SERF1AP1, RP11-812E19.10, LPIN1, ANKRD11, LRRC7, PDXK, SLCO5A1, TSPY1,
FOXK1, OR4P4, RP11-161N3.3, MTCO1P5, TMEFF1, PRICKLE1, RP11-44N21.2, GABRP, ZSWIM4, B4GALNT3, RP11-368J22.2, ATN1, TWIST1, GBX1, TCF3, CTB-152G17.5, MICALL1, SSBP3, MYH10, ITM2C, TMEM51, FGD1, LTO1P1, ZFTA, TRIM2,
CLEC7A, RP11-861E21.3, COL27A1, SMARCA4, MAPRE1P3, AC005740.4, NFIX, LRP6, CRB2, FTLP13, PRRX2, CALD1, RP11-435I10.5, PLEKHG4B, NCK2, HOXA10, RP11-293K19.1, KAZN, TEX15, MGAT3, PTK7, FNDC3CP, CYB5R2, IL34, HS6ST1,
TAS2R60, SKI, TMED11P, SPDYE4, RP11-140K17.2, LRRC41, AC131263.1, NXN, SLC6A8, TET1, CA8, CTD-2342N23.2, ACTN4, SESN3, HMGA2, RP11-63K6.1, MIA, SEMA3D, GLIS3, AC000111.4, SCRIB, NCOR2, ZNF358, PRRC2A, PROM1,
MDK, DZIP1, CXADR, LIPG, AGAP3, WIZ, RP11-53M11.5, SPTBN2, GMDS, RP11-255M6.1, CADM4, CCDC88A, RP11-801G16.2, SOX10, RP5-1187M17.10, FLRT1, SORBS2, DTNB, ISYNA1, AP5B1, SAMD4B, GOLGA4, ABHD8, AC007237.2, ZNF598,
RP11-19J3.5, FCF1P10, KANK1, CAPN15, TRIM47, PLOD1, RP13-977J11.5, BARX2, SRRM1, ATL2, IRX1, MFGE8, RP11-98H4.1, AC140725.7, TES, RP11-20E23.1, RPP40P2, GPC3, MTND1P1, ZMIZ2, TAF7L, AC004386.3, RP11-229C3.4, TSPY14P, RP11-738O11.12,
RP11-288D15.1, RP11-457D20.1, FSCN1, LSM1P1, ELOCP35, CDY5P, CDY9P, KRTAP19-11P, SBK1, RP11-566H16.1, TRPV4, CLDN11, SSX14P, OFD1P8Y, MYO9B, VANGL2, QTRT1P1, AC092578.1, CTC-311G1.1, KRTAP13-6P, RP11-43A1.1, GM2AP2, KRTAP15-1, PRRC2C, RP1-149A16.16,
STK25, MTCO2P15, CTD-2210A23.1, KRABD3, KIAA2013, UBE2V1P8, BAHCC1, RP11-1072C15.7, AC007967.3, COL8A2, TTTY25P, RBMS1, HES4, PLEKHG1, CRYAB, RPL31P9, MDN1, RP11-20B24.3, RP11-747E23.1, CTD-3187F8.7, OR5F1, OLFM2, FAHD2A, PRKX, RPL21P32,
AC016694.2, MDFI, LRRCC1, SOX17, RP11-395B20.2, AC011225.1, HMGN2P34, FZD5, GUCA2B, LARGE2, ZNF618, LZTS2, CDK18, FRMD8, HSFY1P1, BBOX1, FAM89B, AC008759.1, RP11-747H12.3, IGHV7-34-1, SPRY2, VGLL4, FZD7, AC006028.11, HOXA9,
ANKRD36C, RP11-445O16.2, RRBP1, GNA11, CDY14P, CDY23P, SETD1B, TTC22, FBXL14, NAB1, CHERP, KLK10, VWA1, RP11-109M19.4, CSNK1G2, AC069213.4, CMTM7, MKI67P1, LMO4, MCRIP1, B4GALT2, HMGN1P33, PGBD5, BOP1, AHDC1,
PNMA8A, MAP1S, ART2P, CTXN1, TLX3, GATAD2A, NDUFA3P1, CASKP1, RP11-374M1.9, PCDH8, TPM1, SPINDOC, IGHVIII-82, SH3PXD2A, NRTN, TM4SF1, MYO10, TLX2, MAGED4B, RB1CC1, TRBJ2-2, SOSTDC1, MTCO3P28, MIIP, FAM53B
